microRNA set: mir-218
Species: Homo sapiens
Database: miEAA, miRBase Family precursor

microRNAs (2):
- hsa-mir-218-1
- hsa-mir-218-2
